Gene list: PMC8724844-bt-30-1-98-supple2.xlsx-Hallmark pathways-ATF3 ATF3
Species: Homo sapiens
Database: Enrichr library Rummagene transcription factors
Study: PMC8724844
Set type: gene sets mined from supplementary tables of open-access papers
Resource: https://rummagene.com/

Genes (47):
PARN JAG2 FSTL1 ACTN3 C1S MYL1 GBE1 SLC27A2 FECH DFFA SPRY2 ENO1 MAL NDUFS2 NOTCH2 MDM2 NHERF1 NRCAM BAK1 PPARG STAT1 TPD52L1 PSMD7 POLR2G TGFB1
ISL1 ACSL3 IFIT1B ACADL CCL5 TMEM97 GRB2 TGFBR3 TNP1 DCXR PIM1 TOP2A CALR KIF11 TXNRD1 CFB COL5A1 COPB2 CCP110 IFIT1 ACOX1 FGFR3
